MOLT-4
Homo sapiens, Harmonizome dataset GDSC Cell Line Gene Expression Profiles

Set type: cell line
Association: gene-cell line associations by differential expression of gene across cell lines
Measurement: gene expression by microarray

High expression (238):
CELA3A, NDST3, AHI1, FNBP4, SLIT1, ARL17A, CD1E, TASP1, CD1B, GAR1, RAP1GDS1, SIX6, MAL, TAF15, ALDH1A2, LRRC37A, DNAH17, ITK, EPM2A, PFKFB1, ITGA4, TOX, DCP1A, STAT5A, R3HDM1,
TCF7, CD1A, CD3G, CEP43, CELA3B, DNTT, STAU2, ZNF671, NOTCH1, DND1, ZNF767P, CCR9, PBX2, ADA, LCT, OGN, CD1C, SH2D1A, CD8A, NINJ2, USP20, ARHGEF10, CD3D, UBASH3A, GRAP2,
FRYL, H4C13, SLTM, CD1D, PRKCQ, RHOH, OGT, CDRT4, MGA, FHIP2B, CDK6, ZNF184, RCBTB2, FXYD2, CD2, NEIL3, ANAPC10, RUNX1, ZNF93, DENND2D, HIRA, VANGL1, WRN, SETD1B, BAHCC1,
LZTFL1, ZNF266, TRAT1, LAT, ANKRD36B, CRYBG2, CEBPE, GOLGA1, ZAP70, CD6, NSD2, CD96, SUPT7L, HDAC4, BCL11B, KRIT1, FYB1, SRPK2, SEMA4D, MUC8, PPP4R3B, CALCOCO2, LPAR6, DIP, LIMS2,
PIKFYVE, COPS4, PEX1, PTP4A2, GIMAP6, ABCD4, ATP11B, E2F8, TSHR, ZNF562, LCK, CBFA2T3, CCR8, ELOVL5, ZSCAN26, YPEL1, OSTF1, MUTYH, RAG1, MYL4, BLTP1, PVRIG, CD3E, SACM1L, AIF1,
CTBP1, ZMYM5, ITM2A, CCNG2, KAT6B, VIPR2, BTAF1, KIF15, ZNF384, GDF10, POLE, TIAL1, CHD1, ARID4B, SCUBE3, TBC1D31, MED23, DMTF1, PLCG1, ZNF211, ZNF443, TMEM131L, ZNHIT3, EZH2, STAT5B,
PPP4R2, OMP, CRLF3, CFAP44, ZNF212, TFDP2, ZNF512B, FIP1L1, EPHB6, CD247, PDE6H, ZNF506, WT1-AS, PILRB, PPWD1, IL4, IKBKB, DCP2, RB1, ZNF135, TCFL5, MKRN3, SHQ1, PDSS1, RNASEH2B,
PBRM1, PLK4, ZNF606, PTCRA, WDR1, GIMAP5, MSL2, IKZF2, CHI3L2, EXOC4, ARPP21, RNF4, ZNF253, ZNF134, CLK4, NUP98, LEF1, PTPRD, PLCL1, ZNF107, CTCF, LMNB1, GFI1, RANBP9, CD7,
ZNF337, CUZD1, CR2, GFRA4, WTAP, TRAC, NKTR, IKZF1, ZNF250, PARP8, CYTH1, ZNF280D, ACTR5, TRAPPC2, CCNT2, TRRAP, QRICH1, FANCF, GPRASP1, PCM1, CD5, TAL1, TAF1C, CFTR, DIDO1,
ZNF518A, CLK1, CTSG, CEP135, NFE2, ZNF26, TRDMT1, TTC31, DDX5, TREML2, CWC25, CASP6, YTHDC1

Low expression (221):
MCCC2, ACTN4, RAC1, SLC2A8, ATXN1, DPY19L1, AMDHD2, TUBB6, DEPDC1, EPHB2, PLXNB2, GOLIM4, PPIC, EIF3B, PKM, ISOC2, TGFBR3, AGTR1, AGPAT3, TNS3, TBK1, CALB1, SMAD7, TLN2, SASH1,
MYO6, RARA, HDAC9, RBPMS, LONRF3, ALDH1B1, CTDP1, CDC42BPB, ST7, PSMB5, LMNA, ADAM8, TGFB2, ZFP37, TRPA1, LOC81691, STEAP3, CYP4F3, ZBTB38, PDLIM7, MERTK, NR2F1, IL1RN, BASP1, NUDCD3,
PON2, RNF122, HS1BP3, SLC6A8, PSEN2, CYB561, CCL2, HTATIP2, SETD6, TMEM51, LITAF, RHBDF1, TRPV6, ARHGEF12, RSPH14, TSPO, TUBB3, TUBB4B, NACA2, CLU, ERI2, ECPAS, MPL, AP2A2, PTPRO,
RCN3, CLCA3P, CDC14B, MEIS2, SLC36A1, SMARCA1, PLOD2, EIF5A2, MAP2, TACC2, ADCY6, CDK14, APLP2, ZNF35, MOCOS, OBSL1, FETUB, ADIPOQ, SLC25A13, CTPS2, STX3, DPYSL4, EPHA4, CHST15, OSBPL10,
CACNA2D1, ATG10, TAS2R8, PLEKHG3, EIF2AK1, STYK1, AFDN, PTPN12, PCYOX1, RXRA, PDGFB, FOXD1, ARHGEF10L, NR4A2, CD80, GULP1, ADAM2, BSG, PAWR, HMOX1, NSMF, RTN2, GRB7, CD302, CDK16,
LAMC1, TIAM2, SETBP1, NPFFR1, IL1RAP, C1GALT1C1, PEX11A, CYFIP1, NMBR, FLT4, DYNLT1, CD63, WWC2, SNX9, NEDD4L, H2BC8, ZFHX3, APOD, P2RY13, AKTIP, VPS37C, PF4V1, PNPLA4, KDELR2, ALOX15B,
IFNA7, C1QB, NFE2L3, VCL, FMNL2, PDGFC, PIGR, BCL2L2, ZSCAN9, MITF, FKBP9, CDK3, MGC2889, SLC50A1, APP, MAP3K6, GNAL, ROR2, FLAD1, CRK, HTRA1, COL13A1, CYC1, LHFPL2, ADRA2C,
PRKAG1, TST, TFAP2A, HLA-DPA1, INHBA, PPP1R13B, CELSR1, IFT70A, PDLIM3, FCN1, COXFA4, PCDH11Y, SLC9D1, COA3, RIPK2, NPDC1, MATN3, MMP11, CTNNA2, EEA1, ENO1, SUN1, ECI1, KCNH7, IFNA2,
CDKN1A, NDUFA1, ALDH3A2, EVI5, CAMSAP2, HYAL1, NUBPL, PROCR, GCNT2, SEC14L2, GRN, HNMT, TBC1D12, SEMA4C, ACY1, EGF, TJP1, PDE4B, CST1, PCBD1, FOXO1
